# HOXC6

Organism: Homo sapiens
Source: miEAA, miRTarBase mature

microRNAs (31):
hsa-miR-3175, hsa-miR-939-5p, hsa-miR-128-3p, hsa-miR-6769b-5p, hsa-miR-6825-5p, hsa-miR-6769a-5p, hsa-miR-6856-5p, hsa-miR-6758-5p, hsa-miR-92a-2-5p, hsa-miR-654-5p, hsa-miR-185-5p, hsa-miR-6878-5p, hsa-miR-6133, hsa-miR-1343-5p, hsa-miR-541-3p, hsa-miR-6090, hsa-miR-3150a-3p, hsa-miR-27a-3p, hsa-miR-335-5p, hsa-miR-5681a, hsa-miR-491-5p, hsa-miR-6763-5p, hsa-miR-6127, hsa-miR-6130, hsa-miR-4306,
hsa-miR-8085, hsa-miR-6760-5p, hsa-miR-6129, hsa-miR-4644, hsa-miR-4510, hsa-miR-6731-5p
